Organism: Homo sapiens
Source: Harmonizome dataset Pathway Commons Protein-Protein Interactions
Set type: interacting protein
Association: protein-protein associations from low-throughput or high-throughput protein-protein interaction data
Measurement: association by data aggregation

Genes (11):
APP BUB1B CDC20 HNF4A MAX MYC NRF1 SIN3A SIN3B SMC3 UBC

Set: MXI1
MAX interactor 1, dimerization protein. Expression of the c-myc gene, which produces an oncogenic transcription factor, is tightly regulated in normal cells but is frequently deregulated in human cancers. The protein encoded by this gene is a transcriptional repressor thought to negatively regulate MYC function, and is therefore a potential tumor suppressor. This protein inhibits the transcriptional activity of MYC by competing for MAX, another basic helix-loop-helix protein that binds to MYC and is required for its function. Defects in this gene are frequently found in patients with prostate tumors. Three alternatively spliced transcripts encoding different isoforms have been described. Additional alternatively spliced transcripts may exist but the products of these transcripts have not been verified experimentally. [provided by RefSeq, Jul 2008] (NCBI Entrez Gene Database, 4601)
Link: http://www.ncbi.nlm.nih.gov/gene/4601
